Organism: Rattus norvegicus
Source: Rat Genome Database disease ontology annotations
Evidence codes: IAGP association of genotype and phenotype; ISO sequence orthology; ISS sequence or structural similarity

Genes annotated directly (43):
- Hadhb (hydroxyacyl-CoA dehydrogenase trifunctional multienzyme complex subunit beta): ISO from ClinVar PMID:25741868
- Tango2 (transport and golgi organization 2 homolog): ISO from ClinVar PMID:25741868
- Lonp1 (lon peptidase 1, mitochondrial): ISO from ClinVar PMID:25741868
- Ngly1 (N-glycanase 1): ISO from ClinVar PMID:32581362
- Tafazzin (tafazzin, phospholipid-lysophospholipid transacylase): ISO from ClinVar PMID:17846786
- Arx (aristaless related homeobox): ISO from ClinVar PMID:25741868
- Slc25a19 (solute carrier family 25 member 19): ISO from ClinVar PMID:25741868
- Rtn4ip1 (reticulon 4 interacting protein 1): ISO from ClinVar PMID:25741868
- Tufm (Tu translation elongation factor, mitochondrial): ISO from ClinVar PMID:17160893
- mt-Nd6 (NADH dehydrogenase 6, mitochondrial): ISS from MouseDO
- Mybpc3 (myosin binding protein C3): ISO from ClinVar PMID:12788380
- Pnpt1 (polyribonucleotide nucleotidyltransferase 1): ISO from ClinVar PMID:25741868
- Vars2 (valyl-tRNA synthetase 2, mitochondrial): ISO from ClinVar PMID:25741868
- Pus7 (pseudouridine synthase 7): ISO from ClinVar PMID:25741868
- Fbp1 (fructose-bisphosphatase 1): ISO from ClinVar PMID:25741868
- Opa1 (OPA1, mitochondrial dynamin like GTPase): ISO from ClinVar PMID:25741868
- Oplah (5-oxoprolinase (ATP-hydrolysing)): ISO from ClinVar PMID:25741868
- Hmgcs2 (3-hydroxy-3-methylglutaryl-CoA synthase 2): ISO from ClinVar PMID:25741868
- Gnb1 (G protein subunit beta 1): ISO from ClinVar PMID:25485910
- Dguok (deoxyguanosine kinase): ISO from ClinVar PMID:25741868
- Agk (acylglycerol kinase): ISO from ClinVar PMID:25741868
- Echs1 (enoyl-CoA hydratase, short chain 1): ISO from ClinVar PMID:25741868
- Suclg1 (succinate-CoA ligase GDP/ADP-forming subunit alpha): ISO from ClinVar PMID:25741868
- Ca5a (carbonic anhydrase 5A): ISO from ClinVar PMID:25741868
- Tars2 (threonyl-tRNA synthetase 2, mitochondrial): ISO from ClinVar PMID:25741868
- Atp5po (ATP synthase peripheral stalk subunit OSCP): ISO from ClinVar PMID:25741868
- Dnm1l (dynamin 1-like): ISO from CTD PMID:17460227
- Surf1 (SURF1, cytochrome c oxidase assembly factor): ISO from ClinVar PMID:10443880
- Scn4a (sodium voltage-gated channel alpha subunit 4): ISO from ClinVar PMID:19118277
- Fbxl4 (F-box and leucine-rich repeat protein 4): ISO from ClinVar PMID:25741868
- Polg (DNA polymerase gamma, catalytic subunit): ISO from ClinVar PMID:16621917
- Rrm2b (ribonucleotide reductase regulatory TP53 inducible subunit M2B): ISO from CTD PMID:19138848
- Foxg1 (forkhead box G1): ISO from ClinVar PMID:25741868
- Ren (renin): ISO from ClinVar PMID:25741868
- Pdha1 (pyruvate dehydrogenase E1 subunit alpha 1): ISO from CTD PMID:2537010
- Tmem70 (transmembrane protein 70): ISO from ClinVar PMID:17576681
- Mrps23 (mitochondrial ribosomal protein S23): ISO from ClinVar PMID:25741868
- Plat (plasminogen activator, tissue type): ISO from CTD PMID:25331496
- Pygl (glycogen phosphorylase L): IAGP PMID:17705025
- Palb2 (partner and localizer of BRCA2): ISO from ClinVar PMID:25741868
- Foxred1 (FAD-dependent oxidoreductase domain containing 1): ISO from ClinVar PMID:16199547
- Dnmt3a (DNA methyltransferase 3 alpha): ISO from ClinVar PMID:25741868
- Hmbs (hydroxymethylbilane synthase): ISO from ClinVar PMID:11013452

Genes annotated directly: ISO from ClinVar (8):
Apoo, Cdkl5, Chchd4, Letm1, Son, Trmt10c, Trmu, Wnt7a

Further genes annotated to more specific terms (17):
Bcs1l, Dlat, Dld, Gata6, Iscu, Lars2, Lias, Mpc1, Mrps16, Pc, Pdhb, Pdhx, Pdp1, Pnpla8, Ppp1r12b, Suclg2, Tsfm

Disease: lactic acidosis
A metabolic acidosis characterized by buildup of lactate.
Identifier: DOID:3650
Parent terms: is a metabolic acidosis
Child terms with annotated genes: mitochondrial DNA depletion syndrome 9 (2); mitochondrial pyruvate carrier deficiency (1); GRACILE syndrome (1); combined oxidative phosphorylation deficiency 2 (1); combined oxidative phosphorylation deficiency 3 (1); Hyperglycinemia, Lactic Acidosis, and Seizures (1); Pyruvate Dehydrogenase E1 Alpha Deficiency (2); Mitochondrial Myopathy with Lactic Acidosis (1); Pyruvate Dehydrogenase E3-Binding Protein Deficiency (1); Congenital Infantile Lactic Acidosis (6); Pyruvate Dehydrogenase Phosphatase Deficiency (2); Myopathy with Lactic Acidosis, Hereditary (1); Pyruvate Dehydrogenase E2 Deficiency (1)
